Organism: Homo sapiens
Source: Harmonizome dataset GeneSigDB Published Gene Signatures
Set type: PubMedID
Association: gene-PubMedID associations by PubMedID of publication reporting gene signature
Measurement: association by data aggregation

Genes (76):
- ADCY6 (adenylate cyclase 6)
- APOE (apolipoprotein E)
- BDNF (brain derived neurotrophic factor)
- BMP6 (bone morphogenetic protein 6)
- CALD1 (caldesmon 1)
- CAV1 (caveolin 1)
- CAV2 (caveolin 2)
- CCDC68 (coiled-coil domain containing 68)
- CD151 (CD151 molecule (Raph blood group))
- CD40LG (CD40 ligand)
- CDC42BPB (CDC42 binding protein kinase beta)
- CDKN2D (cyclin dependent kinase inhibitor 2D)
- CFAP45 (cilia and flagella associated protein 45)
- CLDN5 (claudin 5)
- CTTN (cortactin)
- DAB2 (DAB adaptor protein 2)
- DCLRE1A (DNA cross-link repair 1A)
- DGKG (diacylglycerol kinase gamma)
- DLK1 (delta like non-canonical Notch ligand 1)
- EFCAB13 (EF-hand calcium binding domain 13)
- EFNB2 (ephrin B2)
- FABP3 (fatty acid binding protein 3)
- FERMT2 (FERM domain containing kindlin 2)
- GAS2L1 (growth arrest specific 2 like 1)
- GP1BB (glycoprotein Ib platelet subunit beta)
- GP5 (glycoprotein V platelet)
- GP9 (glycoprotein IX platelet)
- GRAP2 (GRB2 related adaptor protein 2)
- HBE1 (hemoglobin subunit epsilon 1)
- HPSE (heparanase)
- HTR2A (5-hydroxytryptamine receptor 2A)
- IGF1 (insulin like growth factor 1)
- INHBA (inhibin subunit beta A)
- IRS1 (insulin receptor substrate 1)
- ITGA2B (integrin subunit alpha 2b)
- ITGA6 (integrin subunit alpha 6)
- ITGB5 (integrin subunit beta 5)
- ITPKB (inositol-trisphosphate 3-kinase B)
- LRP12 (LDL receptor related protein 12)
- LY6G6D (lymphocyte antigen 6 family member G6D)
- MAF (MAF bZIP transcription factor)
- MEG3 (maternally expressed 3)
- MMP19 (matrix metallopeptidase 19)
- MSR1 (macrophage scavenger receptor 1)
- NFIB (nuclear factor I B)
- NID1 (nidogen 1)
- NRGN (neurogranin)
- NUPR1 (nuclear protein 1, transcriptional regulator)
- PARD3 (par-3 family cell polarity regulator)
- PBX1 (PBX homeobox 1)
- PDE4DIP (phosphodiesterase 4D interacting protein)
- PDGFA (platelet derived growth factor subunit A)
- PDGFB (platelet derived growth factor subunit B)
- PDLIM5 (PDZ and LIM domain 5)
- PGRMC1 (progesterone receptor membrane component 1)
- PLAAT1 (phospholipase A and acyltransferase 1)
- PPFIA3 (PPFI scaffold protein A3)
- PTGIR (prostaglandin I2 receptor)
- RAB27B (RAB27B, member RAS oncogene family)
- RARRES1 (retinoic acid receptor responder 1)
- RGS6 (regulator of G protein signaling 6)
- RGS9 (regulator of G protein signaling 9)
- RTN2 (reticulon 2)
- RYR2 (ryanodine receptor 2)
- SERPINE1 (serpin family E member 1)
- SIN3B (SIN3 transcription regulator family member B)
- SLC10A3 (solute carrier family 10 member 3)
- SSX2IP (SSX family member 2 interacting protein)
- TBXA2R (thromboxane A2 receptor)
- THBS1 (thrombospondin 1)
- TIMP3 (TIMP metallopeptidase inhibitor 3)
- TMEM158 (transmembrane protein 158)
- TPM4 (tropomyosin 4)
- TREM2 (triggering receptor expressed on myeloid cells 2)
- VEGFC (vascular endothelial growth factor C)
- ZFPM2 (zinc finger protein, FOG family member 2)

Set: 15955831-Table6
Study: PMID:15955831
Link: http://genesigdb.org/genesigdb/signaturedetail.jsp?signatureId=15955831-Table6
